microRNA set: IRS2
Species: Homo sapiens
Database: miEAA, miRTarBase mature

microRNAs (26):
- hsa-let-7b-5p
- hsa-let-7e-5p
- hsa-miR-135a-5p
- hsa-miR-145-5p
- hsa-miR-146a-3p
- hsa-miR-301a-5p
- hsa-miR-301b-5p
- hsa-miR-338-3p
- hsa-miR-33a-5p
- hsa-miR-3660
- hsa-miR-374b-5p
- hsa-miR-3913-3p
- hsa-miR-3921
- hsa-miR-4299
- hsa-miR-4501
- hsa-miR-4504
- hsa-miR-4526
- hsa-miR-4653-5p
- hsa-miR-4793-5p
- hsa-miR-484
- hsa-miR-489-3p
- hsa-miR-542-3p
- hsa-miR-6719-3p
- hsa-miR-6730-3p
- hsa-miR-7-5p
- hsa-miR-98-5p
